Organism: Danio rerio
Source: Gene Ontology annotations
Aspect: biological process
Evidence codes: IBA biological aspect of ancestor; IGI genetic interaction; IMP mutant phenotype; ISS sequence or structural similarity

Genes annotated directly (5):
- desma (desmin a): acts upstream of or within, IGI with ZFIN:ZDB-MRPHLNO-130619-3, ZFIN:ZDB-MRPHLNO-130619-5 PMID:23440276; IGI with ZFIN:ZDB-MRPHLNO-130619-4, ZFIN:ZDB-MRPHLNO-130619-6 PMID:23440276 | involved in, IBA
- lama2 (laminin subunit alpha 2): acts upstream of or within, IMP PMID:22952766; IMP PMID:28241031
- large1 (LARGE xylosyl- and glucuronyltransferase 1): involved in, ISS
- smyd3 (SET and MYND domain containing 3): acts upstream of or within, IMP PMID:21887258
- unc45b (unc-45 myosin chaperone B): acts upstream of or within, IMP PMID:20440001

Further genes annotated to more specific terms (103):
- actn2b (actinin, alpha 2b)
- adss1 (adenylosuccinate synthase 1)
- ambra1a (autophagy and beclin 1 regulator 1a)
- ambra1b (autophagy and beclin 1 regulator 1b)
- artnb (artemin b)
- b4galt7 (beta-1,4-galactosyltransferase 7)
- bag3 (BAG cochaperone 3)
- ccdc78 (coiled-coil domain containing 78)
- cdkn1a (cyclin dependent kinase inhibitor 1A)
- cemip2 (cell migration inducing hyaluronidase 2)
- chrna1 (cholinergic receptor nicotinic alpha 1 subunit)
- col15a1a (collagen, type XV, alpha 1a)
- col6a1 (collagen, type VI, alpha 1)
- cryabb (crystallin, alpha B, b)
- ctcf (CCCTC-binding factor (zinc finger protein))
- disp1 (dispatched RND transporter family member 1)
- dmd (dystrophin)
- dnajb6b (DnaJ heat shock protein family (Hsp40) member B6b)
- dok7b (docking protein 7b)
- fer1l6 (fer-1 like family member 6)
- fhl1a (four and a half LIM domains 1a)
- fut8a (fucosyltransferase 8a (alpha (1,6) fucosyltransferase))
- fxr1 (FMR1 autosomal homolog 1)
- gdf6a (growth differentiation factor 6a)
- gfpt1 (glutamine--fructose-6-phosphate transaminase 1)
- gmppb (GDP-mannose pyrophosphorylase B)
- golga2 (golgin A2)
- hmgcra (3-hydroxy-3-methylglutaryl-CoA reductase a)
- inpp5ka (inositol polyphosphate-5-phosphatase Ka)
- inpp5kb (inositol polyphosphate-5-phosphatase Kb)
- itga6a (integrin subunit alpha 6a)
- itga7 (integrin subunit alpha 7)
- kif5ba (kinesin family member 5B, a)
- kif5bb (kinesin family member 5B, b)
- klhl40a (kelch like family member 40a)
- klhl40b (kelch like family member 40b)
- klhl41a (kelch like family member 41a)
- klhl41b (kelch like family member 41b)
- lamb2 (laminin subunit beta 2)
- lamc1 (laminin subunit gamma 1)
- ldb3a (LIM domain binding 3a)
- lmod3 (leiomodin 3 (fetal))
- msc (musculin (activated B-cell factor-1))
- mstnb (myostatin b)
- mtm1 (myotubularin 1)
- mtmr12 (myotubularin related protein 12)
- mybpc1 (myosin binding protein C1)
- myf6 (myogenic factor 6)
- myl1 (myosin, light chain 1, alkali; skeletal, fast)
- mylpfa
- mylpfb
- myo18aa (myosin XVIIIAa)
- myo9ab (myosin IXAb)
- myod1 (myogenic differentiation 1)
- myorg (myogenesis regulating glycosidase)
- myot (myotilin)
- myoz1b (myozenin 1b)
- nfixa (nuclear factor I/Xa)
- ngly1 (N-glycanase 1)
- ninj1 (ninjurin 1)
- nphs1 (NPHS1 adhesion molecule, nephrin)
- pax3b (paired box 3b)
- pbx2 (pre-B-cell leukemia homeobox 2)
- plecb (plectin b)
- popdc1 (popeye domain cAMP effector 1)
- postnb (periostin, osteoblast specific factor b)
- ppargc1a (peroxisome proliferator-activated receptor gamma, coactivator 1 alpha)
- pxna (paxillin a)
- pygmb (phosphorylase, glycogen, muscle b)
- qkia (QKI, KH domain containing, RNA binding a)
- rbfox1l (RNA binding fox-1 homolog 1, like)
- rbfox2 (RNA binding fox-1 homolog 2)
- rbm24a (RNA binding motif protein 24a)
- rbm24b (RNA binding motif protein 24b)
- ripor2 (RHO family interacting cell polarization regulator 2)
- ryr1a (ryanodine receptor 1a (skeletal))
- ryr3 (ryanodine receptor 3)
- scube3 (signal peptide, CUB domain, EGF-like 3)
- selenon (selenoprotein N)
- shha (sonic hedgehog signaling molecule a)
- si:ch211-117c19.1 (si:ch211-117c19.1)
- sil1 (SIL1 nucleotide exchange factor)
- six1a (SIX homeobox 1a)
- six1b (SIX homeobox 1b)
- six9 (SIX homeobox 9)
- smad4a (SMAD family member 4a)
- smo (smoothened, frizzled class receptor)
- smpx (small muscle protein X-linked)
- smyd1a (SET and MYND domain containing 1a)
- smyd2a (SET and MYND domain containing 2a)
- spast (spastin)
- spry4 (sprouty homolog 4 (Drosophila))
- stac3 (SH3 and cysteine rich domain 3)
- synpo2la (synaptopodin 2-like a)
- synpo2lb (synaptopodin 2-like b)
- tango2 (transport and golgi organization 2 homolog (Drosophila))
- tardbpa (TAR DNA binding protein a)
- tars2 (threonyl-tRNA synthetase 2, mitochondrial)
- tcap (titin-cap (telethonin))
- tcf21 (transcription factor 21)
- tln1 (talin 1)
- ttn.1 (titin, tandem duplicate 1)
- zgc:112052 (zgc:112052)

GO term: skeletal muscle organ development
The progression of a skeletal muscle organ over time from its initial formation to its mature state. A skeletal muscle organ includes the skeletal muscle tissue and its associated connective tissue.
Identifier: GO:0060538
Parent terms: is a muscle organ development
Child terms with annotated genes: extraocular skeletal muscle development (2); skeletal muscle tissue development (102); muscle attachment (6); diaphragm development (1)
